# acamprosate

Organism: Homo sapiens
Source: DrugCentral

Targets (10):
- GABRA1 (gamma-aminobutyric acid type A receptor subunit alpha1): positive modulator; mechanism of action; ion channel
- GRIN2B (glutamate ionotropic receptor NMDA type subunit 2B): antagonist; mechanism of action; ion channel
- GABRG2 (gamma-aminobutyric acid type A receptor subunit gamma2): positive modulator; mechanism of action; ion channel
- GABRB3 (gamma-aminobutyric acid type A receptor subunit beta3): positive modulator; mechanism of action; ion channel
- GRIN2A (glutamate ionotropic receptor NMDA type subunit 2A): antagonist; mechanism of action; ion channel
- GRIN1 (glutamate ionotropic receptor NMDA type subunit 1): antagonist; mechanism of action; ion channel
- GRIN2D (glutamate ionotropic receptor NMDA type subunit 2D): antagonist; mechanism of action; ion channel
- GRIN2C (glutamate ionotropic receptor NMDA type subunit 2C): antagonist; mechanism of action; ion channel
- GRIN3A (glutamate ionotropic receptor NMDA type subunit 3A): antagonist; mechanism of action; ion channel
- GRIN3B (glutamate ionotropic receptor NMDA type subunit 3B): antagonist; mechanism of action; ion channel
